Organism: Homo sapiens
Source: Harmonizome dataset DisGeNET Gene-Phenotype Associations
Set type: phenotype
Association: gene-phenotype associations curated from genetic association studies
Measurement: genetic association by data aggregation from genome-wide association and other genetic association studies

Genes (47):
- ACTB (actin beta)
- ACVRL1 (activin A receptor like type 1)
- ADRB1 (adrenoceptor beta 1)
- AGGF1 (angiogenic factor with G-patch and FHA domains 1)
- AKT1 (AKT serine/threonine kinase 1)
- ANGPT2 (angiopoietin 2)
- ARL6IP6 (ARF like GTPase 6 interacting protein 6)
- ATM (ATM serine/threonine kinase)
- BRAF (B-Raf proto-oncogene, serine/threonine kinase)
- CCL2 (C-C motif chemokine ligand 2)
- CDC42 (cell division cycle 42)
- ELMO2 (engulfment and cell motility 2)
- ELN (elastin)
- ENG (endoglin)
- EPAS1 (endothelial PAS domain protein 1)
- EPHB4 (EPH receptor B4)
- FGF2 (fibroblast growth factor 2)
- FLT4 (fms related receptor tyrosine kinase 4)
- GDF2 (growth differentiation factor 2)
- GLO1 (glyoxalase I)
- GNAQ (G protein subunit alpha q)
- GRK2 (G protein-coupled receptor kinase 2)
- HIF1A (hypoxia inducible factor 1 subunit alpha)
- IL10 (interleukin 10)
- KDR (kinase insert domain receptor)
- KLF4 (KLF transcription factor 4)
- KRIT1 (KRIT1 ankyrin repeat containing)
- MTOR (mechanistic target of rapamycin kinase)
- NES (nestin)
- NRP2 (neuropilin 2)
- PDCD10 (programmed cell death 10)
- PIK3CA (phosphatidylinositol-4,5-bisphosphate 3-kinase catalytic subunit alpha)
- PIK3CB (phosphatidylinositol-4,5-bisphosphate 3-kinase catalytic subunit beta)
- PIK3CD (phosphatidylinositol-4,5-bisphosphate 3-kinase catalytic subunit delta)
- PIK3CG (phosphatidylinositol-4,5-bisphosphate 3-kinase catalytic subunit gamma)
- PON1 (paraoxonase 1)
- PTEN (phosphatase and tensin homolog)
- RASA1 (RAS p21 protein activator 1)
- SLC2A1 (solute carrier family 2 member 1)
- TEK (TEK receptor tyrosine kinase)
- TIE1 (tyrosine kinase with immunoglobulin like and EGF like domains 1)
- TSC1 (TSC complex subunit 1)
- VEGFA (vascular endothelial growth factor A)
- VEGFC (vascular endothelial growth factor C)
- VWF (von Willebrand factor)
- WT1 (WT1 transcription factor)
- YES1 (YES proto-oncogene 1, Src family tyrosine kinase)

Gene list: Vascular Anomaly
Link: https://www.disgenet.org/browser/0/1/0/C0158570
